FMRFamide SE3 neuron
Drosophila melanogaster, Alliance of Genome Resources curated wild-type expression

FMRFamide expressing interneuron of the subesophageal neuromere that is located more posteriorly than the FMRFamide SE2 neurons (Schneider et al., 1993).

Identifier: FBbt:00100392
Synonyms: FMRFamide subesophageal ganglion neuron 3; FMRFamide subesophageal ganglion SE neuron 3
Parent terms: is a subesophageal zone neuron; is a interneuron

Genes expressed here (1):
- FMRFa (FMRFamide): (larval stage, in situ reporter)
